ADP phosphatase activity
Nakaseomyces glabratus CBS 138, Gene Ontology annotations

Catalysis of the reaction: ADP + H2O = AMP + phosphate + H+.

Identifier: GO:0043262
Synonyms: adenosine-diphosphatase activity
Parent terms: is a nucleoside diphosphate phosphatase activity
Aspect: molecular function
Evidence codes: IEA electronic annotation

Genes annotated directly (2):
- CAGL0H09746g: enables, IEA
- CAGL0L01243g: enables, IEA
